insulin processing (GO:0030070)
Homo sapiens, miEAA, GO Annotations indirect mature

microRNAs (147):
- hsa-miR-101-3p
- hsa-miR-105-5p
- hsa-miR-106b-3p
- hsa-miR-1178-3p
- hsa-miR-1185-1-3p
- hsa-miR-1185-2-3p
- hsa-miR-1228-3p
- hsa-miR-1247-3p
- hsa-miR-1252-5p
- hsa-miR-1266-5p
- hsa-miR-128-3p
- hsa-miR-1281
- hsa-miR-1288-3p
- hsa-miR-1294
- hsa-miR-1304-3p
- hsa-miR-1307-3p
- hsa-miR-135a-3p
- hsa-miR-135b-3p
- hsa-miR-143-5p
- hsa-miR-144-5p
- hsa-miR-149-5p
- hsa-miR-183-5p
- hsa-miR-188-5p
- hsa-miR-18a-3p
- hsa-miR-193b-3p
- hsa-miR-1976
- hsa-miR-210-3p
- hsa-miR-211-3p
- hsa-miR-218-5p
- hsa-miR-224-3p
- hsa-miR-2276-3p
- hsa-miR-26b-5p
- hsa-miR-298
- hsa-miR-30a-3p
- hsa-miR-30d-3p
- hsa-miR-30e-3p
- hsa-miR-31-3p
- hsa-miR-3199
- hsa-miR-335-3p
- hsa-miR-335-5p
- hsa-miR-33a-3p
- hsa-miR-33a-5p
- hsa-miR-361-5p
- hsa-miR-3650
- hsa-miR-3664-3p
- hsa-miR-3672
- hsa-miR-3674
- hsa-miR-3689d
- hsa-miR-376a-3p
- hsa-miR-376c-3p
- hsa-miR-377-3p
- hsa-miR-378a-3p
- hsa-miR-378b
- hsa-miR-378c
- hsa-miR-378d
- hsa-miR-378e
- hsa-miR-378f
- hsa-miR-378h
- hsa-miR-378i
- hsa-miR-3907
- hsa-miR-3919
- hsa-miR-3934-3p
- hsa-miR-422a
- hsa-miR-423-3p
- hsa-miR-4270
- hsa-miR-4279
- hsa-miR-4284
- hsa-miR-4292
- hsa-miR-4308
- hsa-miR-432-5p
- hsa-miR-4328
- hsa-miR-4438
- hsa-miR-4441
- hsa-miR-4485-5p
- hsa-miR-4518
- hsa-miR-451b
- hsa-miR-4520-3p
- hsa-miR-4638-3p
- hsa-miR-4638-5p
- hsa-miR-4666b
- hsa-miR-4694-3p
- hsa-miR-4695-3p
- hsa-miR-4710
- hsa-miR-4722-3p
- hsa-miR-4732-5p
- hsa-miR-4735-3p
- hsa-miR-4756-3p
- hsa-miR-4772-3p
- hsa-miR-4781-3p
- hsa-miR-4787-5p
- hsa-miR-483-5p
- hsa-miR-484
- hsa-miR-500b-3p
- hsa-miR-5011-3p
- hsa-miR-503-3p
- hsa-miR-514a-5p
- hsa-miR-518c-5p
- hsa-miR-522-3p
- hsa-miR-548e-5p
- hsa-miR-548n
- hsa-miR-5698
- hsa-miR-582-5p
- hsa-miR-597-5p
- hsa-miR-6077
- hsa-miR-610
- hsa-miR-6134
- hsa-miR-615-3p
- hsa-miR-642b-5p
- hsa-miR-6499-3p
- hsa-miR-6516-3p
- hsa-miR-655-5p
- hsa-miR-660-5p
- hsa-miR-665
- hsa-miR-668-3p
- hsa-miR-670-5p
- hsa-miR-6727-3p
- hsa-miR-6741-3p
- hsa-miR-6747-3p
- hsa-miR-6752-5p
- hsa-miR-6754-5p
- hsa-miR-6755-5p
- hsa-miR-6758-5p
- hsa-miR-6778-3p
- hsa-miR-6782-5p
- hsa-miR-6791-5p
- hsa-miR-6807-5p
- hsa-miR-6832-5p
- hsa-miR-6840-3p
- hsa-miR-6841-5p
- hsa-miR-6842-5p
- hsa-miR-6843-3p
- hsa-miR-6848-3p
- hsa-miR-6850-3p
- hsa-miR-6851-5p
- hsa-miR-6856-5p
- hsa-miR-6880-5p
- hsa-miR-6890-3p
- hsa-miR-7110-5p
- hsa-miR-7151-3p
- hsa-miR-7158-5p
- hsa-miR-7847-3p
- hsa-miR-7853-5p
- hsa-miR-7854-3p
- hsa-miR-8052
- hsa-miR-877-3p
- hsa-miR-887-3p
- hsa-miR-92a-3p
